# RNA-directed DNA polymerase activity

Organism: Homo sapiens
Source: Gene Ontology annotations
Aspect: molecular function
Evidence codes: IDA direct assay; IEA electronic annotation; TAS traceable author statement

Catalysis of the reaction: a 2'-deoxyribonucleoside 5'-triphosphate + DNA(n) = diphosphate + DNA(n+1); RNA-template-directed extension of the 3'-end of a DNA strand by one deoxynucleotide at a time.

Genes annotated directly (3):
- O00370: enables, IDA PMID:7516468; IEA
- POLQ (DNA polymerase theta): enables, TAS PMID:34117057; IEA
- TERT (telomerase reverse transcriptase): enables, IDA PMID:21937513; TAS PMID:25569094; IEA

Genes annotated directly: enables, IEA (11):
A0AAQ5BHU3 ERVK-10 ERVK-11 ERVK-18 ERVK-19 ERVK-25 ERVK-6 ERVK-7 ERVK-8 ERVK-9 HERVK_113

Further genes annotated to more specific terms (6):
- DKC1 (dyskerin pseudouridine synthase 1)
- Homo sapiens (human) Vertebrate telomerase RNA (ENSG00000277925.1)
- PTGES3 (prostaglandin E synthase 3)
- TEP1 (telomerase associated protein 1)
- TERF1 (telomeric repeat binding factor 1)
- TERF2 (telomeric repeat binding factor 2)

Identifier: GO:0003964
Parent terms: is a DNA polymerase activity
Child terms with annotated genes: telomerase activity (7)
